Transcription factor: Tgif1 (TGFB-induced factor homeobox 1)
Species: Mus musculus
Database: DoRothEA, low-confidence levels D and E
Confidence scale: A (highest, curated) to E (lowest, predicted from motifs or co-expression)

Confidence E, negative mode of regulation (2):
- Serpine1 (serine (or cysteine) peptidase inhibitor, clade E, member 1)
- Sox3 (SRY (sex determining region Y)-box 3)

Confidence E, positive mode of regulation (1042):
Serpina3b, Nde1, Qtrt1, Gtpbp3, Zfp558, Cyp27b1, Glra2, Mmel1, Nxf1, Pkig, Grm7, Ero1a, Mtor, Vdr, Nrn1, Erbb2, Tmc2, Rela, Trpc3, Fosl2, Sag, Eif2ak3, Neto2, Dynlt1a, Ppp1r18,
Pdzk1ip1, Kazn, Itfg2, Nfkb2, Dnah2, Txndc5, Klhl21, Sdcbp, Nrbf2, Tmem9b, Tmprss3, Tlr2, Lmnb2, Cdh12, Lpar5, Slc12a7, Ndst1, Rad51d, Rpl36al, Pfkfb3, Ndufa11, Riok1, Traf3ip2, Plpp1, Il2ra,
Map3k5, Adamtsl5, Lgals8, Sec16a, Nudt7, Mrpl38, C9orf72, Usp5, Sash3, Nampt, Xrra1, Serpinb9, Defb14, Add1, Ifitm2, Gphr, Eif4a3, Arhgef18, Atp6v1b2, Sectm1a, Gpr119, Slc12a4, Wdr74, Cep295, Gata4,
Ccnl1, Cracr2b, B4galnt3, Ubr5, Il11, Eng, Cyba, Elfn1, Plscr2, Ak3, Il6ra, Tas2r120, Ap1m1, Fam110c, Dpagt1, Kcnab2, Nnmt, Slc4a5, Clcnka, Lif, Adra1b, Gnl2, Glis2, Atad2b, Nat1,
Pabpc4, Fgfrl1, Cirbp, Rabggtb, Pcsk2, Slc2a5, Gadd45b, Nrsn2, Ints11, Chrm4, Or5p57, Tedc2, Xaf1, Grhl1, Rab9b, Efna1, Sh3tc1, Ugdh, Il1rap, Sds, Prkaca, Pitrm1, Acap3, Dmbt1, Serpinb6b,
Apba3, Ptbp3, Slc19a1, Relb, Ccdc3, Mt2, Serpinb9f, Ccdc159, Gpat3, Relt, Nrep, Cebpb, Arap2, Ankrd28, Dtnbp1, Zg16, Lrrn4, Ypel2, Chsy1, Or5p80, D630045J12Rik, Ahcy, Dbnl, Rbm15, Cip2a,
Tmem40, Trim7, Lonrf3, Oser1, Adgrl2, Abca3, Zc3h14, Fhad1, Cpvl, Igfals, Plscr1l1, Or10h1b, Defb42, Mlkl, Pou2f3, E2f3, Pdpn, Atg13, Gcnt2, Tmem176b, Mcoln1, Carhsp1, Trib1, Snrnp70, Faap100,
Diaph1, Zfp78, Tdrp, Wrap53, Uty, Or4e2, Isg15, Srsf3, BC016579, Prokr2, Ferry3, Cfb, Stom, Pradc1, Ing1, Vmp1, Pim3, Cpeb2, Cdip1, Zc3h3, Ywhae, Gdf3, Astn2, Siah2, Ube2d3,
Prkcz, Serpinb9c, Gabrd, Tekt3, Cyp4f13, Calm5, Eif4a3l2, Slc44a2, Traf4, Rgl1, 1700067K01Rik, Hdac6, Gak, Angptl6, Pxdc1, Ppme1, Cavin1, Aoc2, Adpgk, Dlc1, Scube2, Adss, Mlph, Xpc, Ano9,
Csmd1, Sash1, Ermn, Card10, Tmco6, Lilra6, Tjp2, Rnf4, Nufip2, Smarca4, Serpina3j, Ccnf, Ets2, Asxl1, Slc5a5, Marchf6, Afap1l1, Msr1, Pnp, Mcc, Gprc5a, Pde4a, Trim55, Grin3b, Clrn2,
Nbas, Rbbp8, Bricd5, Pde4d, Sap30, Tpbg, Col11a2, Tomm34, Epop, Il15ra, Cep131, Serpina3g, Cfap61, Fastkd3, Tmem132d, Kcnj11, Tas2r136, Zc3h7a, Efhd2, Tpsg1, Cdyl, Glt8d2, Hic1, Bach1, Nxn,
Acsl6, Ly6g5c, Spsb1, Usp36, Ptpn6, Itpr1, Scaf4, Cracr2a, Crnkl1, Cdk2, R3hcc1l, Rundc3b, Ccdc71l, Atp8b4, Flywch1, Sptssa, Mcur1, Pcyox1, Psmd8, Srgn, Hmgn3, Arl5b, Nfatc4, Tmem185a, Eif4a1,
Nos2, Cd55, Sod2, Aen, Tbc1d15, Anapc5, Ier5, Fam110a, Or10h5, Cybc1, Pdpk1, Olfml1, Arhgef10, Exd1, Ppp1r3a, Nhlh2, Castor1, Rnf220, Iars1, Cpsf3, Tmem204, Lama1, Msra, Pawr, Kbtbd2,
Dbf4, Flt3l, Ier3, Medag, Marchf8, Bambi, Syn2, Marchf4, Espn, Apln, Btg1, Nppa, Cldn34b4, Rgs11, Tgfbr3l, Chlsn, Pirb, Kdm5a, Defb12, Mical2, Noxo1, Map3k8, Serpinb6e, Atp2b2, Sil1,
Mxd1, Trim34b, Dynlt1b, Rexo2, Fbxl7, Defb35, Cldn34c2, H2ac23, Dynlt1f, Wbp1l, Tpp1, Fblim1, Sbno2, Ell, Kdm5b, Cbfa2t3, Nfe2l2, Eps8l2, Tead3, Fn1, Spsb2, Klf6, Cdkn1a, Pkib, Or10h1,
Alpk1, Ankrd35, Pirt, Ifi213, Akt1, Atp1a4, Wbp2, Rrbp1, Limk2, Tex44, Jchain, Tle2, Mtmr14, Rabl6, Cfap74, Wnk2, Chmp1b, Arhgap45, Cdh19, Hsbp1l1, Zfp143, Hmgb4, Syt8, Rabgap1l, Ptprs,
Samd11, Plekho1, Tspan4, Phlda1, Calhm2, Rab20, Soat1, Abhd17a, Rai2, Efnb3, Abcc1, Rfx3, Arid3a, Ddx27, Bcl2a1a, Gfod1, Sytl4, Scgb1a1, Lpin1, Serpina3a, Pmpca, Plscr1, Ilk, Psen1, Ccl20,
Pik3ip1, Serpina3c, Ddx11, Far1, Lpcat1, Mcam, Tmem200c, Ska2, Calm3, Serpinb9b, Phf10, Ifngr1, Lmf1, Colgalt1, Pabir3, Ccdc68, Pabpc1, Hif1a, Armc9, Paqr4, Sh3bp5, Serpina3n, Myh8, Rrp1, Ror1,
Crem, Pkmyt1, Eif1, Snapc1, Wnt5b, Fgd5, Gatad2a, Cldn34b2, Cib3, Eva1c, Wwtr1, Nfkbia, Ift140, Cldn34c4, Nkrf, Mfn2, Avp, Oxct1, Tafa3, Evi5l, Cd55b, Pccb, Serpinb9h, Ampd3, Bmal1,
Banp, Bcl2a1b, Wscd1, Pdcd7, Tbc1d22b, Tmbim1, Syap1, Smg6, Ppp1r15a, Ccr7, Lsp1, Gpr153, Runx1, Edrf1, Itprip, Cers2, Hnrnpf, Tceanc, Anks3, Caskin1, Serpinb8, Sat1, Tnfaip1, Tuba4a, Dcun1d3,
Prnp, Bpgm, Slc28a1, Tcf4, Ifi208, Ptger1, Spata2l, Slc3a2, Abca1, Bcl3, Pim1, Ghrl, Cebpd, Dram1, Ap3d1, Camta2, Gpr19, Iqsec1, Abca4, Dgkd, Lcorl, Spryd7, Slc25a22, Snapc1l, Bcl2l14,
Agr2, Taf1d, Nucb2, Stk24, Kbtbd11, Grk4, Cdca3, Inhbb, Pnrc1, Ankle2, Unc45a, Marchf3, Defb34, Atxn1, Slc25a37, Gnl3, Slc25a28, Smarca2, Zkscan14, Trim34a, Upp1, Dnajb5, Olfr403, Ern1, Tle3,
Rnf149, Slc38a3, Baz1a, Atp13a3, Cox6a2, Calcb, Slc7a5, Trim66, Zfp598, Pml, Coq3, B4galt3, Glis3, Acad9, Pttg1ip, Maff, Cyp4f17, Ptprf, Fbl, Nat2, Serpinb9g, Fam107b, Pum3, Rack1, Ncoa7,
Oxt, Chtf8, Fgd6, Myc, Ubald2, Slc52a3, Amd1, Cd44, Irf4, Zp3, R3hdm4, Cage1, Pdlim4, Hmox1, Gabarapl1, Akap8, Tmem14c, Myh10, Plin3, Sdk1, Neurl4, Cacna1c, Nin, Lilra5, Ctns,
Mybphl, Il6, Nabp1, Kdm6b, Baiap3, Timm29, Kif1b, Nlrx1, Bnc2, Eri2, Atg4d, Tepsin, Sorcs2, Pik3r6, Rab27a, Pla2g2a, Ppp1r15b, Mecp2, Pkn1, Trem1, Lrrc31, 1110004F10Rik, Srxn1, Uap1, Niban3,
Mgll, Phc2, Numbl, Dph1, Mknk2, Ch25h, Pira2, Pex5, Ywhaz, Resp18, Cyp4f16, Ugcg, Gtpbp2, Ybx3, Arl6ip5, Serpina3f, Mthfd2, 4933411K16Rik, Adap1, Ss18l2, Mapkapk2, Plcl2, Kcns2, Art3, Numb,
Ifi214, Il1rl2, Tmem230, Plaur, Fosl1, Sinhcaf, Tulp3, Pde6b, Tefm, Proser2, Cldn34d, Rsl1d1, Rab26, Tmem165, Kcnn3, Zswim4, Pask, Serpinb6a, Ctdsp2, Ptx3, Kank3, Msgn1, Ncor1, Arhgef10l, Prr11,
Prss27, Rnd3, Lfng, Il1r1, Ifitm7, Susd6, Polr3d, Batf, Kcnk4, Emid1, Frmd8, Chl1, Il4ra, A530016L24Rik, Sox6, Mcl1, Wipi2, Ubash3b, Srsf12, Cyp4f18, Rmp64, Plcg2, Gnal, Vapa, Ptpn1,
Dph5, Ap1s1, Retn, Tfpi, Calm1, Dnaaf9, Sphk1, Sgsm2, Akap1, Cimip6, Tnfrsf1a, Gadd45a, Trim40, Gfra4, Adam29, Ifitm1, Eola1, Ankrd44, Arhgap6, Blcap, Bcl2l13, Rnf19b, Tspyl5, Defb15, Serpinb6d,
Micall2, Rftn1, Serpina3k, Sdc4, Tut7, Tiparp, Vgll4, Pnoc, Glyr1, Lingo3, Rbm7, Btbd9, Ppfia1, Unkl, Or52e2, Gp5, Slc8b1, Pafah1b1, Nod2, Fndc8, Rnf24, Akip1, Chic2, Frem1, Ypel5,
Ccdc92, Tnip2, Pgm2l1, Ptpn2, Coch, Pglyrp2, Pnp2, Adtrp, Nat3, Atp2a3, Pafah2, Txlng, Agtrap, Hus1b, Dab2ip, Pkia, Kcnab3, Ddx39a, Lrrk2, Rtn4ip1, Fkbp4, Ipmk, Cckbr, C5ar1, Lrrc30,
Ap5s1, Bach2, Myo5b, Areg, Iffo1, Fam227a, Tle6, Slc50a1, Snrpb2, Dhrs3, Ifrd1, Chi3l1, Pmp22, Dhrs7c, Ercc4, Hsh2d, Cttn, B4galt1, Abr, Wtap, Mab21l3, Skp2, Osmr, Aicda, Ercc2,
Spred3, Dusp22, Cav3, Arid5a, Coq8a, Thbs1, Tvp23a, Chd1, Khsrp, Coro7, Pygm, Pitpnm3, Serpinb9d, Plk3, Il5ra, Slc27a4, Cyb5b, Josd1, Mafk, Gfpt2, Nfil3, Rdh10, Slc51b, Cldn34b3, Rcc1,
Macrod2, Dynlt1c, Zfp263, Smpd1, Morn1, Slc25a34, Dapk3, Csf3, Ldb3, Arrdc3, Ndufa9, Calm4, Dhx15, P2rx4, Sectm1b, B4galt7, Serpinb6c, Cdrt4, Sez6l, Ifitm3, Ticam1, Btbd3, Hmbox1, Cemip2, Ripk2,
Sirt3, Acvr1b, Cyria, Tusc3, Prtn3, Amd2, Ptma, Clic1, Rgs12, Trim11, Aqp9, Stat3, Ctsb, Csnk1d, Diras1, Ranbp3, Nxt1, Cldn34c1, Serpina3m, Ndel1, Trpv6, Arhgef16, Syce3, Alg2, Ube2b,
Fam13a, Pygl, Rpl22l1, Sertad1, Ptpre, Thop1, Rnf114, Nadk, Sycp2l, Clcf1, Rhoc, Lyl1, Gsg1, Nfkbiz, Rbm11, Defb22, Rgs2, Anxa1, Abhd4, Wscd2, Serpina3i, Ttc39b, Muc1, Tead1, Cacna2d4,
Igf2bp2, Narf, Cer1, Gna15, Zscan18, Nol12, Gimap4, Slc49a3, Psmd2, Prdx2, Bcl2a1c, Plekho2, Kcnk1, Cdc7, Akirin2, Zfp36l1, Mak16, Clptm1l, Btg3, S100g, Lamc2, Ccnh, Mxra8, Sox4, Zdhhc9,
Zfp36l2, Lrrc34, Actl9, Edn1, Scrt2, Cyp4f37, Itpkc, Ptgs2, Slc30a7, Spred2, Plekhg5, Ky, Slc39a1, Rcl1, Cblb, Folh1, Zkscan6, Osbpl5, Zfp804a, Gpr4, Foxj2, Ifitm6, Etv1, Palm, Eif4a3l1,
Zfp217, 6430571L13Rik, Shank2, B3gnt5, Usp47, Myb, Usp6nl, Sirt6, Dyrk4, Tagln2, Trpm5, Atp6v0e2, Necap1, Rpl32, Mprip, Rad52, Usp9y, Wdr1, Olfr43, Itgae, Triobp, Pou2f2, Cfap65, Atp1a1, Nfkbie,
Dnm2, Crispld2, Lyrm9, Zswim6, Ctnnbip1, Cdhr5, Bin3, Zc3h12a, Npc1, Tnn, Evc2, Atp1b3, Piga, Basp1, Apbb1, Dennd2b, Padi1, Rap1b, Litaf, Chst15, Spag6l, Slc9a8, Spidr, Cldn34a, Pxmp4,
Cps1, Dnmt1, Ncbp3, Lvrn, Wdr45b, Cimip2c, Rin2, Sgcd, Tank, Seh1l, Sema6b, Pcbp2, Sh3pxd2b, Slc25a35, Hmga1b, Timm22, Samsn1, Serpinb9e, Adora2a, Utp18, Ldlrad4, Gper1, Gch1, Fndc4, Cldn34b1,
Pgs1, Pdzd8, Adcy9, Fbxl14, Cdc42se1, Clcnkb, Dclre1c, Bcl2a1d, Pfkfb4, Slc20a1, Hmga1, Raver1, Cmtm7, Smad3, Trabd, Zfp865, Fam174c
